# 4-Amino-1,8-naphthalimide

Organism: Homo sapiens
Source: DSigDB
Evidence: PubChem bioassay activity

Targets (9):
- KCNH2 (potassium voltage-gated channel subfamily H member 2): Potency 5.0119 uM
- RGS12 (regulator of G protein signaling 12): Potency 0.7943 uM
- USP1 (ubiquitin specific peptidase 1): Potency 25.1189 uM
- ARSA (arylsulfatase A): Potency 4.2562 uM
- DRD1 (dopamine receptor D1): Potency 11.2202 uM
- TRHR (thyrotropin releasing hormone receptor)
- GNAI1 (G protein subunit alpha i1): Potency 0.7943 uM
- CYP1A2 (cytochrome P450 family 1 subfamily A member 2)
- HBB (hemoglobin subunit beta): Potency 31.6228 uM
